Organism: Homo sapiens
Source: DSigDB
Evidence: text mining of abstracts

Genes named with it (6):
- FXN (frataxin): PMID 23859349, 23418481, 23418481, 23542074, 20393584
- F3 (coagulation factor III, tissue factor): PMID 21091647, 22180427, 22871140, 20524813, 23586878, 20627190
- HBB (hemoglobin subunit beta): PMID 21772954, 24415298, 23586878, 23548970, 23559762, 22454828
- CYREN (cell cycle regulator of NHEJ): PMID 20524811, 21752315, 22034002, 24661465, 23925681, 20865357
- HAMP (hepcidin antimicrobial peptide): PMID 21091647, 24349400, 23853581, 24970260, 24922956
- ALB (albumin): PMID 20221822, 22978744, 20627190, 22454828, 23468095

Compound: deferiprone
